Organism: Homo sapiens
Source: Gene Ontology annotations
Aspect: molecular function
Further genes annotated only to more specific terms: 362
Evidence codes: IEA electronic annotation

Genes annotated directly (2):
- FBP1 (fructose-bisphosphatase 1): enables, IEA
- FBP2 (fructose-bisphosphatase 2): enables, IEA

GO term: phosphoric ester hydrolase activity
Catalysis of the reaction: RPO-R' + H2O = RPOOH + R'H. This reaction is the hydrolysis of any phosphoric ester bond, any ester formed from orthophosphoric acid, O=P(OH)3.
Identifier: GO:0042578
Parent terms: is a hydrolase activity, acting on ester bonds
Child terms with annotated genes: phosphoric diester hydrolase activity (90); phosphatase activity (274); triphosphoric monoester hydrolase activity (1); diphosphoric monoester hydrolase activity (1); phosphoric triester hydrolase activity (2)
